GUSBP5 (Homo sapiens): relations recorded in curated interaction databases

GUSBP5 interacts with ALMS1 (BioGRID) [PMID 33961781]; ANKHD1 (BioGRID) [PMID 33961781]; ATXN2 (BioGRID) [PMID 33961781]; BCOR (BioGRID) [PMID 33961781]; BRCA2 (BioGRID) [PMID 33961781]; C15orf39 (BioGRID) [PMID 33961781]; C5orf34 (BioGRID) [PMID 33961781]; CAMK2D (BioGRID) [PMID 33961781]; CAMK2G (BioGRID) [PMID 33961781]; CEP164 (BioGRID) [PMID 33961781]; CEP295 (BioGRID) [PMID 33961781]; CEP85 (BioGRID) [PMID 33961781]; CHD6 (BioGRID) [PMID 33961781]; DISC1 (BioGRID) [PMID 33961781]; DNAJB5 (BioGRID) [PMID 33961781]; DPH1 (BioGRID) [PMID 33961781]; DSN1 (BioGRID) [PMID 33961781]; DVL2 (BioGRID) [PMID 33961781]; EIF4ENIF1 (BioGRID) [PMID 33961781]; EIF4G3 (BioGRID) [PMID 33961781]; EMSY (BioGRID) [PMID 33961781]; ERF (BioGRID) [PMID 33961781]; ETV3 (BioGRID) [PMID 33961781]; GPS2 (BioGRID) [PMID 33961781]; GSE1 (BioGRID) [PMID 33961781].
GUSBP5 interacts with HAUS2 (BioGRID) [PMID 33961781]; HAUS6 (BioGRID) [PMID 33961781]; HDAC3 (BioGRID) [PMID 33961781]; HELZ (BioGRID) [PMID 33961781]; HOXD13 (BioGRID) [PMID 33961781]; IQCB1 (BioGRID) [PMID 33961781]; IQGAP2 (BioGRID) [PMID 33961781]; KDM5C (BioGRID) [PMID 33961781]; KIAA1671 (BioGRID) [PMID 33961781]; KIF23 (BioGRID) [PMID 33961781]; LARP4B (BioGRID) [PMID 33961781]; MARCHF7 (BioGRID) [PMID 33961781]; MKS1 (BioGRID) [PMID 33961781]; N4BP2L2 (BioGRID) [PMID 33961781]; NCOR1 (BioGRID) [PMID 33961781]; NCOR2 (BioGRID) [PMID 33961781]; NUF2 (BioGRID) [PMID 33961781]; OFD1 (BioGRID) [PMID 33961781]; PHF12 (BioGRID) [PMID 33961781]; PIK3C2A (BioGRID) [PMID 33961781]; PLCH1 (BioGRID) [PMID 33961781]; PMS1 (BioGRID) [PMID 33961781]; PPP1R9A (BioGRID) [PMID 33961781]; PPP3CC (BioGRID) [PMID 33961781]; PUM1 (BioGRID) [PMID 33961781].
GUSBP5 interacts with PUM2 (BioGRID) [PMID 33961781]; RAB3GAP1 (BioGRID) [PMID 33961781]; RGPD5 (BioGRID) [PMID 33961781]; RGPD6 (BioGRID) [PMID 33961781]; RICTOR (BioGRID) [PMID 33961781]; SATB2 (BioGRID) [PMID 33961781]; SIN3B (BioGRID) [PMID 33961781]; SLU7 (BioGRID) [PMID 33961781]; SMG7 (BioGRID) [PMID 33961781]; SMG8 (BioGRID) [PMID 33961781]; SPEN (BioGRID) [PMID 33961781]; STIL (BioGRID) [PMID 33961781]; TBL1X (BioGRID) [PMID 33961781]; TBL1XR1 (BioGRID) [PMID 33961781]; TBX3 (BioGRID) [PMID 33961781]; TNRC18 (BioGRID) [PMID 33961781]; TRIM65 (BioGRID) [PMID 33961781]; TROAP (BioGRID) [PMID 33961781]; TUBA4A (BioGRID) [PMID 33961781]; WDR59 (BioGRID) [PMID 33961781]; ZBTB5 (BioGRID) [PMID 33961781]; ZCCHC14 (BioGRID) [PMID 33961781]; ZFHX4 (BioGRID) [PMID 33961781]; ZNF281 (BioGRID) [PMID 33961781]; ZNF318 (BioGRID) [PMID 33961781].